microRNA: rno-miR-410-5p
Species: Rattus norvegicus
Database: miRDB v6.0
Method: targets predicted by MirTarget, scored from 50 to 100; a score above 80 is most likely real

Predicted targets, score 80 to 90 (12):
Lrrc20 Clca2 Alx3 Rad23b Ccdc190 Atad2 Nmnat1 Camk2b Dpp3 Tspan11 Hspd1 Itga6

Predicted targets, score 90 to 100 (11):
- Ramac (RNA guanine-7 methyltransferase activating subunit)
- Reep6 (receptor accessory protein 6)
- Nhlh2 (nescient helix loop helix 2)
- Ccl9 (C-C motif chemokine ligand 9)
- Sntb1 (syntrophin, beta 1)
- Taf5 (TATA-box binding protein associated factor 5)
- Kti12 (KTI12 chromatin associated)
- Plod1 (procollagen-lysine, 2-oxoglutarate 5-dioxygenase 1)
- Npy1r (neuropeptide Y receptor Y1)
- Il1a (interleukin 1 alpha)
- Calhm5 (calcium homeostasis modulator family member 5)
